Transcription factor: ONECUT1 (one cut homeobox 1)
Species: Homo sapiens
Database: ChEA3 tissue library, circulatory
Content: genes co-expressed with the factor in samples of this tissue

Co-expressed genes (300):
DLGAP3, IGHV3-13, MUC2, AC069513.1, AE000660.4, IGLL5, HHLA1, AC115115.4, LRRK1, IGKV3-15, MUC5AC, ZAN, IGKV2-29, BLK, IGKV2-24, OR12D1, NPAP1P6, MUC6, MC2R, CACNA1F, PRR21, SLC22A8, RP11-163O19.16, ACE3P, FAM169BP,
RP11-928F19.3, CST8, RP11-505K1.1, IGHV3-11, AC079753.4, IGKV2D-28, MUC4, GOLGA6L22, MUC3A, AC009299.4, IGLC3, ADAM6, RP11-483E23.2, GABRP, SALL1P1, AC000095.12, IGKV1-5, CD300E, SPG7, CROCC2, SHANK1, IGFN1, PPM1E, SLC17A7, IGHV3-7,
IGLC1, GOLGA6L2, ZC3H8, RP11-368M16.7, IGLV2-14, TPH1, IGLV7-46, HOXB13, HNRNPA1P54, RP11-578F21.4, SCGB3A2, PCSK5, IGHG1, KRT9, ZNF397, PDE11A, CLIP1, CTD-2007N20.1, MTCO2P8, NDP, PTPRZ1, SPI1, SRRM4, KRT1, IGKV1-16,
AC008810.1, AL135745.1, IGKV3-20, IGKV6-21, TRBJ1-4, TNR, ZNF26, DPPA4, DNASE1, MZB1, CACNA1D, IGLV1-40, ADAM3B, RP11-813B8.1, IGLV6-57, GOLGA6D, IGKV1-6, PNMA5, ARL10, HRG, PLCE1, IGLV1-47, CFAP70, MUC7, RP11-44M6.3,
HNRNPA3P15, IGHV3-33, IGSF9, MTND4P14, PPARA, SALL4P2, LSAMP, CTD-2165H16.3, LCN8, IGHD3-9, CR1, RP11-692E14.1, RRP15, IGKC, EPS8L3, RNF168, HSPA4, CABP1, MTND6P5, PARP11, AC114783.1, MSX1, AC009961.5, HEPACAM, PDP2,
DOCK7, RP11-1264N5.1, ADGRF2P, IGHV1-24, RP11-274B21.12, SLC5A12, CD47, RP4-569D19.5, FAABTP, GSG1L, SMG1P7, CTNNA2, PARD6B, SRSF6, ZNF19, AC092580.2, BTBD9, MTND2P14, GRM2, CSTPP1, CYP11B1, KRT26, USP8, NEGR1, SPDYE10,
IGHV3-15, POU2AF1, IGHV4-61, STAG2, SEPTIN7P2, IGLJ3, SPATA31E3P, RIPOR2, BORCS8, RP11-404K5.2, PDHA1P1, TMEM78, IGHV1-46, TRBV3-1, RP11-386B1.1, IGHV3-20, TMPRSS4, GABRA3, CES3, RP11-848G14.5, IGKJ3, LMOD3, FCGR3A, CH17-224D4.2, MUC5B,
LRAT, C9orf152, S1PR2, IGHV2-5, ALPK1, RP11-737O24.3, SHISAL2A, NDUFV3, IGLV3-19, RP11-321E2.2, WDR87, STUM, RP11-974F13.5, AC079807.3, ANKEF1, CEBPZOS, LL0XNC01-16G2.1, CH17-60O17.5, TRDV2, IFT81, IGHV1-2, AC009965.1, MTCO1P43, RP3-406C18.1, NEFMP1,
ENPP7P13, AC000111.5, NKX2-8, WASF5P, ANKRD66, OTX2, RAD54L2, RP11-235D19.2, OR56A7P, CERS3, RP13-379L11.3, KYNU, RP11-797H7.6, NWD1, YIPF4, IGKV1D-39, IGLV10-54, EIF5P2, UBL5P1, KATNBL1P2, HPN, CNOT6L, GAPDHP53, GOLGA6L16P, RP11-347H15.6,
PMP2, IGLV2-8, POU3F4, KCNJ6, OR5D3, CPNE6, TAAR4P, AC008984.5, OR7E156P, TRMT112P4, KRTAP10-9, CTD-3093B17.2, IGLV3-25, RP11-795A2.3, MTND4P1, IGHV4-55, FABP5P14, PARP15, KRTAP10-13P, RP4-725K1.1, RP11-667K14.8, RP3-425C14.7, SLC22A6, RP11-365D9.1, AP006288.1,
GU182351.6, IGHV3-62, TRAV28, RP11-561N12.8, RP11-646J21.7, GOT2P1, TRBV2, OR2A15P, IGKV1-33, IGHV3-53, SNRPGP11, SBK1, IGHG2, RP11-775J23.2, DUX4L18, FBXL18, RP11-160K17.1, RP11-407N17.2, HCFC2P1, Z95114.7, CCER1, PRB4, LINC02694, MTATP6P20, CABP2,
MTCO3P40, RPSAP48, RP11-844G16.1, RBM47, IGKV2-30, FAM197Y1P, IGLV3-24, MRPL57P1, PHKG1P4, ELOCP11, ELOCP16, RP11-536P16.3, OR51A1P, RFPL4AP3, FCN1, MTCO1P9, GABRA2, SLC25A37, RP11-848G14.2, FAM166AP9, IGHV3-47, IGKJ1, GPC2, RP11-231N9.1, C3orf22
